YAP1 (Yes1 associated transcriptional regulator) (part 5 of 6)
Homo sapiens, GTRD 20.06

Method: at least one ChIP-seq meta-cluster of the factor in the promoter, -1000 to +100 bp from the transcription start site

Bound genes, continued:
COX20, SNORD25, ENSG00000248101, ENSG00000258427, ZXDC, NEMP2, AC092140.1, CTC1, ZFTRAF1, PHLDB2, RPL12P25, SAMM50, LIMS2, ENSG00000244619, KRTAP10-1, LIMK2, STC2, SUGT1P4-STRA6LP, KAT7P1, RIOK1, KLF3, MIR1258, UBA3, RHOBTB2, CBLL1,
MAD2L1BP, RPS8, ZNF574, MOXD1, YPEL3-DT, HAUS6, LRRC41, ENSG00000232480, APBB2, SSBP2, RNA5SP44, KCTD16, UPP2, ERC2, AL359182.1, COMMD3-BMI1, ZSCAN16, ENSG00000272556, ALG8, WDTC1, CCDC43, DRAP1, AL137246.1, CMTR1, SNAI2,
WNT2B, VPS33B, ADSS1, ZNF224, CES2, QDPR, ALDH1A3, DPP9, SYDE1, ENSG00000223866, ILRUN, CLBA1, AC008063.2, DOHH, ATP1A1, CETN3-AS1, ENSG00000262587, ENSG00000255073, LOC107985020, FOS, PFKFB3, LINC02846, MYH16, ZNF540, ZNF585B,
KLHL42, PPP6R1, BRME1, PTP4A2, ATP5ME, ZC3H6, VASH2, MAPRE2, H4C1, HSPB2, PPP2R3A, SGPP2, INTS5, AC078922.1, TMEM79, FGF7, GSEC, ENSG00000251670, EVC, TENT5A, JAG1, ENSG00000227959, TRAM2, RNF31, LRRC14,
POLE, LATS2, TLK2, IDH3B, RTL10, HELQ, FXR1, AC078906.1, HDGF, RPS6KA5, ZMPSTE24, BTN2A3P, TXNL4A, MTX2, ENSG00000253266, AC013509.1, S1PR1, GET1P1, AC027088.1, SLC12A4, ENSG00000283224, DYNC1LI2-DT, AL031848.2, ITFG2, PGLS-DT,
EXOSC7, TRAK2, SMAP2, MFSD2B, TMEM130, LINC02284, ENSG00000245322, PRELID3BP5, AC040914.1, ENSG00000267827, PHGDH, RFX1, CASTOR1, OGDHL, SLC17A2, GUCD1, RNH1, INTS12, HNRNPL, FAM8A1, GGA3, ENSG00000259003, CYP1B1, ENSG00000226783, ZNF778,
DCBLD1, PKM, PIP4K2B, BCL7A, SNORA78, ENSG00000280086, MYL2, ENSG00000256627, GPR176, COG7, LOC105374796, USP48, GPALPP1, CBX5, DANCR, DCP1A, SNAPIN, ADAMTS17, RAB28, FUCA1, LAD1, FOXM1, PPARGC1B, RSF1, SSR1P2,
APP-DT, MIR1915HG, PPM1N, TXNL1, ENSG00000214190, ENKD1, SYDE2, AF111167.1, C1orf116, BRMS1L, GXYLT1, PHEX, AL353771.1, CD320, RASSF8, RLF, BARD1, TBC1D30, KATNAL2, DNPEP, GNA13, ENSG00000257545, AL158835.2, TMEM26, ENSG00000223791,
AKT3-IT1, C10orf71, XYLT2, RNY1P8, CINP, ENSG00000258793, ENSG00000273179, NDUFS8, RB1-DT, TFAM, HEXIM2-AS2, CD72, CDV3, LINC02236, ENSG00000228616, COX7C, ETV2, MED19, ENSG00000279476, ENSG00000264538, TRIM45, ENSG00000233396, PPP3CB, NDUFB7, HLCS,
RGS9, SBF2, MTRF1, SWAP70, INTS14, ASAP2, PEA15, HOXA3, KCTD11, MIF4GD, ANXA9, IP6K2, AC121761.2, TST, CFAP300, RASAL2, SMPD4BP, RN7SL346P, MAP2K1, SVOPL, MDH2, CIBAR1, EMC1, DENND3, DNAJA2,
COX7A2L, TMCC1, CSTF2T, TNFSF12-TNFSF13, ZDHHC14, PKIG, RNU6-263P, AGPAT2, TMEM182, FZD4-DT, HNRNPAB, TRAPPC6B, AP000892.1, TMX2, ENSG00000256420, FAXDC2, CHKA, OSER1, RCOR3, AC091271.1, RFXAP, ATP12A, CD164, SIRPA, TIPRL,
SEPTIN9, PTPRH, E2F4, AF233439.2, PPP1R35, RRAGA, EDC4, ENSG00000236318, WAPL, CD44, BOD1, CRYZL1, IL6ST, HOXB-AS3, MALSU1, IKBKE, LTA4H, ENSG00000226519, BCAR3, AC012065.1, AL109976.1, ENSG00000272967, FAM135A-AS1, AC117386.2, ANP32E,
TNRC18, SNORA50C, XIRP1, ADTRP, RAB35, TCEA1P4, SMIM2-AS1, CDH13-AS2, COL12A1, ZNF202, NAALADL2, TMEM107, HTRA2, PPP2R3B, LOC101927727, LOX, ENSG00000263293, PPP4R1, CDCA4, CHKB-CPT1B, RNA5SP21, NMT1, ENSG00000253244, ENSG00000231304, MADCAM1,
IRAK2, TARID, U2AF2, ENSG00000258101, RBM24, MILIP, TMEM38B, GTSE1-DT, UGCG, DDX31, AC020910.5, HAO2, RIMOC1, TTLL9, AS3MT, DCLK2, LOC101929270, ABHD11, KITLG, ADH5P3, AC243829.1, NPAT, OSBPL9, RN7SKP193, TBL1XR1,
AC114956.3, MKKS, RN7SKP265, HSPA1B, THAP3, ADGRL4, PSMD1, PPP2R1A, SLC5A3, ENSG00000259068, SPTAN1, MAP4K5, ENSG00000242791, FBXW9, DCUN1D5, AL359915.1, ENSG00000224418, RAB10, POGK, DTX3L, GFUS, UBAC1, BCL7B, STARD4-AS1, PHF19,
DHDDS, HHIP, MIPEP, ENSG00000256196, FENDRR, ENSG00000235159, TERF2, PRPF19, HACE1, SCFD1, ZNF367, LINC00574, ENSG00000267191, NABP2, ZNF321P, CHD1L, TNFAIP3, ENSG00000257332, RBM15-AS1, LRRC71, STK40, MAGI3, ENSG00000264216, ZMAT2, POLG-DT,
CGN, DUSP11, GABBR1, PITPNM2, GLMN, NRSN2, GALNT10, LINC00112, MAP4K4, HMGCR, RAB9A, ENSG00000230555, ENSG00000270576, ADIPOR1, MIR210, FAF1, GLT8D2, RAP1GDS1, LINC00941, C17orf58, TMEM192, PTPA, DUSP10, PLEKHG3, TMEM185B,
MRPL55, TMEM175, DLGAP5, KLHL35, ECH1, LOC124901189, RNU2-37P, TPR, CORO2A, RASSF3-AS1, POMT1, TMEM52B, RSPH3, AC010273.2, ZNF20, ENSG00000215486, EPC1-AS1, LCP1, MRNIP, GATA6-AS1, AP000769.2, ENSG00000267733, RPL17, RPS17, PRDX3P3,
TADA2A, GEMIN5, ACIN1, RNF217-AS1, PNO1, ZCCHC8, PARS2, MTIF2, ADAT2, ODAD3, TTC8, MIR3651, AC018442.2, LCLAT1, RN7SL446P, ACADVL, MIR615, KCNJ5, MACROD2, DNAJC24, POFUT4, TRAPPC11, LOC101928965, RNU7-27P, ERO1A,
LINC03100, IGKV6D-41, DHRS3, AL365258.1, SP5, PPP1R21, FASN, KRT8P22, CAPNS1, ABAT, GTF2A2, LPXN, TMEM94, MIR3136, GASK1B-AS1, FAM149A, CARD10, ENSG00000259300, SHKBP1, CALM2, LINC01082, NDE1, ENSG00000270761, SRF, TYW1,
LPAR5, DYNLT2B, SC5D, HNRNPA2B1, BMPR1B, ENSG00000229582, SNORA9B, PTPRJ, IFRD1, LOC112268032, ACSS2, MAP3K9, INPP4A, TMEM17, APOBEC3D, MCM8-AS1, ZNF22-AS1, SNRPG, ENSG00000272277, LYPD6, SRP14-DT, CRLF3, RBM27, SYT4, NR2F2-AS1,
ABCB9, RCL1, PRRG4, PSMC5, AC009088.3, AL033381.1, WDR4, FAN1, SH3BGR, LAMC1, MIR1302-3, ERLIN2, ZNF337, RAD54B, POC1B-GALNT4, TICAM1, PRPF38A, ZNF33A, STON2, ENSG00000271888, SCAND3-AS1, ZNF417, MECR, ANKS1B, MFSD11,
TCEAL3, UNG, PSMC2, SSC4D, TEP1, ENSG00000253434, LIN7C, ENSG00000250247, ENSG00000266604, SULT1A2, NFX1, MIR587, TGDS, ZC3H12A, ENSG00000253512, RCAN1, ARHGAP28, RXRA, ENSG00000227540, ZNF317, DOCK3, ENSG00000203497, CISTR, DTNB, SEC24B-AS1,
POLR1E, KMT2E, FRMD7, DPRX, HOXD11, BMAL1, AP001922.3, FRG1-DT, SMCO2, TMEM161B, EXOC5, NCOA2, ARL4D, MTA1, PTPRS, PSPH, SERAC1, TNS3, NEK4, SNX10, ENSG00000256799, TRAPPC2, SFTPD, ENSG00000250644, ZNF433-AS1,
AFAP1, RAB30, HINT1, TGS1, STK38L, DEPDC1B, CYP51A1, SMO, MON1B, EFR3B, NUP37, ENSG00000257912, ZNF589, RN7SL132P, RNVU1-28, SGK1, ENSG00000260806, MMP19, NOL12, ENSG00000254892, STK10, AC100791.3, NFIA-AS1, ENSG00000257169, PLIN3,
ENSG00000255606, DNAI7, ENSG00000249352, HEXD, RPS25, ENSG00000260285, RAB15, AP1AR, RN7SL521P, GTPBP4, RPAP2, CDC37L1-DT, THAP11, ANAPC10, AC008115.3, PARL, GPATCH2, MMP11, TTBK2, SNRNP70, APIP, ENSG00000280037, MORN2, LINC00706, LOC105369167,
ENSG00000279469, KNL1, ROBO3, ENSG00000254483, AKAP12, RNASEH2B, BRD2, AC135048.3, MOCS2-DT, AL023806.1, RDH10-AS1, AC079313.2, CNGA4, ENSG00000273046, NQO2, ENSG00000258982, LTBP4, TTI1, LINC02762, INTS13, DOK1, FAM168A, HADH, NOP2, LOC100420423,
CT45A1, MED16, TNFSF11, TKFC, PSMD6, STAT6, VAV3, FBRSL1, MINK1, SLC4A11, PSMG3, SLC25A51, KIF11, POU2F1, MAD1L1, GGA1, RUNX2, CHRNB1, NEAT1, BICRAL, TMEM165, SLC8A2, SCHIP1, NOX4P1, OPLAH,
PRAMENP, AP4E1, HNRNPM, ENSG00000225940, MAPK3, BRD1, GNAS, ALPL, NOSIP, TMEM255B, CALR, ACAD11, IVD, H2BC10, LINC01686, CLDND1, ERCC3, ENSG00000277269, ZC3H13, EZH2, SOCS3-DT, SNHG33, ASRGL1, ZNHIT1, TMEM65,
LINC00492, ENSG00000279227, LYN, SEPTIN11, AL162231.2, ILF3, ZNF394, COA4, ENSG00000181222, ENSG00000254854, AVPR1B-DT, DNAJC25, HMGB3, ENSG00000224490, ZFP1, TMPRSS3, ENSG00000231424, AC090912.1, EML4, IFI27L2, SLC27A1, LINC02733, ERP44, ZNF816-ZNF321P, RTN4,
ZBTB34, KDM6A, AC091045.1, ENSG00000227634, CGB2, P3H4, GPR63, LOC105372165, C9orf78, CHRM1, ENSG00000229862, LURAP1, FCRLB, SLC25A21, PAFAH1B2, ENSG00000279362, ZFAND3, GPAT3, CCAR1, AL122125.1, IREB2, RAB38, RNU6-1039P, ARHGAP8, AP003555.1,
PPIL6, THAP6, SNTG1, AC008875.1, AC010542.2, AC017048.3, SNRPF-DT, HOXA1, BZW1, AC092611.3, HSD17B4, EMG1, ANKHD1-DT, AL590822.1, TTC38, CRYZ, AHCYL1, TRMT9B, ABRAXAS1, ARID3B, DVL3, KIF21A, LRIG2, AC008667.4, PCDHAC1,
TMEM35B, AC020900.1, UCKL1, SH3TC2-DT, ARL4A, FLNB-AS1, CPD, USP30, GPHRB, PRELID2, KLF6, TECR, MRNIP-DT, ZNF263, LINC01569, USP36, COPS7B, RNA5S13, RCE1, MIR378A, CLN6, MECOM, PML, PSMD14, Z73495.1,
SQSTM1, LOC124909376, ZSWIM8, MKNK1, ABHD12, ENY2, AP5B1, GSX2, ACTR6, PLA2G4D, ZNF740, RASSF1, LINC00216, CXXC1, ENTREP1, HNRNPH2, MIR3678, GLTP, LIPT1, PRPF4, SNRPE, IP6K1, PPWD1, PGAP2, RPP38-DT,
ZCCHC17, SEC14L1, EMP2, SCO1, PCDHGA9, NAGK, ENSG00000238290, Z93930.2, CHMP4C, PUF60, C2CD3, ENSG00000268750, PRMT1, HYOU1, KRTAP4-9, CTSBP1, TBC1D1, GLI3, RPLP1, ENSG00000182257, SNORD104, MEST, ENSG00000225138, ANKHD1-EIF4EBP3, TMEM9B,
MRPS14, ENSG00000240919, CCDC125, AC004706.1, AP003068.1, FAM241B, CPA2, TSPAN1, ELOVL1, RHEB, ENSG00000151067, FTSJ3, FGFRL1, ENSG00000133961, AC111152.2, PIP4P1, LAPTM4A, AC245014.3, MAP7D3, UBALD1, HPS3, HEY2, ENSG00000274259, ENSG00000259532, NDUFS3,
PSMD12P1, ZNF276, THAP7, KMT2A, ENSG00000249494, MIR4293, NIBAN3, TRMT5, AC127002.2, CCDC174, MIDEAS, BAIAP2-DT, UBE2Q2P2, RIN3, DACH1, ZBTB20-AS1, UBE2Q2P1, TNRC6C, FHIP1A, SLC25A13, LINC02015, NHP2, RNF141, MCUR1, CCDC69,
STX5-DT, ATP5MF-PTCD1, ESCO1, MIR5702, SS18L2, MIPOL1, MND1, ENSG00000272657, DOCK8, DEPP1, ATP6V0D1, GABRP, THAP5, AC005523.1, ENSG00000213786, AARS1, PXDC1, ENSG00000263307, ENSG00000245552, C6orf62, USP2, EBLN3P, SRSF2, UBE2D2, ENSG00000223672,
API5, ENSG00000256913, RPL21P128, MRPS9-AS2, STX11, AL360012.1, AATF, JAK1, DENND4B, PHACTR4, PIEZO2, TRIM9, CCDC30, IQCH, USH2A, ELAPOR1, CELSR3, GOLM2, ENSG00000267140, ZNF12, ABHD6, EXO5, ENSG00000215067, ZNF764, SNORA31,
NAT14, ITGB1, ATP6V0E1, TXNRD2, KBTBD3, RSPH14, WDR11-DT, SPPL2A, COQ4, WDR77, ABL1, RGS6, S100P, AL023803.3, POLR2D, FBXL14, MAP3K8, LINC00853, ERP29, LCE2A, SRRM5, GLRX3, CHN2, EIF3D, ENSG00000237074,
AC078850.2, AL020997.2, GID8, EEF1AKMT2, KAT2B, ENSG00000270269, RPUSD1, ESYT1, ZMAT3, TMEM60, SLC43A2, ZFP64, WAPL-DT, CCDC138, PAOX, IQCB1, ACAT2, AL591845.1, ENSG00000232807, DAPK1, DUSP16, UQCC6, MORN5, UAP1L1, TGFBR1,
MDP1, INTS9, SHLD2, KRT7, IL18, CHEK1, NIFK, LOC101928008, TOGARAM2, NLGN2, PRDX4, MAP3K5-AS1, RNU6-218P, ZDHHC18, FN1, GPHN, ATG16L2, GJA5, FAM43A, C9orf40, PFAS, FAM9A, ARHGDIA, ENSG00000236750, LOC124903667,
ENSG00000063587, COX7BP4, DUSP18, INTS10, TNNI3, Metazoa_SRP, ENSG00000262001, MED12L, C1orf185, CCDC3, ALPK1, SLMAP, PFDN4, PIGZ, ARID4A, RN7SL841P, ENSG00000224616, ENSG00000225978, FUCA2, ENSG00000258777, ENSG00000215802, BHLHE40, HIKESHI, TGFA, ZNF827,
KDELR1, PCGF1, PCBP1, ENSG00000266202, RPL15P16, MIR4446, PURB, TP53INP1, KIF6, MANBAL, ROGDI, CDKL5, SURF1, AL591503.1, BCAS4, GAS2L3, MIR3157, KIF18B, TARBP1, AAR2, DSEL-AS1, SPOCD1, VASH1, PNPLA2, ZNF397,
CDH3-AS1, GMNC, RDM1, RTN2, AC012531.1, SOCS5, LAMTOR5, THSD1, PTGES3, STIL, BOLA2P3, DAP, CHMP3, ENSG00000228242, SLC29A2, ENSG00000261427, AL450344.3, AC009118.2, CST9LP2, XKR9, TENM3, RNU5E-6P, SERPINB5, PASK, ALG6,
DMTF1-AS1, TBL3, MDM2, AC246785.3, RPL7L1, ELF1, RUVBL1, TG, FAM81A, CD200, RPS20P31, AC015802.5, CENPS-CORT, HTATIP2, CDK5RAP3, ENSG00000267422, MT-TH, SRPK1, CDH1, ZMYND12, ERCC8, FGGY, NCAPD2P1, TSPAN12, DERL1,
RN7SL342P, NFU1, SLC25A39, DGKE, PGAP3, LUARIS, ZNF365, PHTF1, NDUFA6-DT, XRN1, MARS2, TPT1, TLE4, LINC00652, PIP4K2C, COL1A1, UMAD1, DNAJC2, USP7-AS1, DNASE1, ZBTB3, RNU6-1109P, ELK3, MIR5695, PHF11,
CNOT6L, SP100, CSF2RA, ENSG00000237170, TCF7L1, ZNF778-DT, SERINC5, WDR76, TENT4B, GSTM3, LOC100130612, ANKEF1, HSD11B1, TBCK, SEPTIN7P13, SPMIP5, SFRP1, OXSR1, RNPEP, TYMS, C1QTNF2, ENSG00000260565, PTGIS, ISCA2, LINC01347,
NSUN6, TM4SF19-AS1, SYNGR4, RTF1, KRABD2, MBD4, KANSL1L, ENSG00000260173, PRPF18, C4BPB, ZNF84, IL18R1, TTC7B-AS1, ARHGAP27, BLOC1S4, ENSG00000253720, PFN2, CWC27, CEP97, PLK1, ENSG00000264148, ZNF475, AC009812.1, CDK18, SCYL1,
DDX19A-DT, KIF1B, PMF1-BGLAP, AL645939.4, SFT2D3, RNU6-1327P, TTC32, ATP2A1, ZSCAN9, HS6ST2, DIPK2A, ACTR3-AS1, P2RY1, EEF2KMT, HEIH, BCAT1, GADD45B, FAM174B, ABLIM2, NARF-AS2, ENSG00000262302, MRPL37, AC078802.1, ZNF627, ENSG00000258256,
ENSG00000279029, CACNA1A, BMP2K, FAM133B, CCDC102B, FMC1-LUC7L2, LCE1C, COPB1, SNX2, GARNL3, ZNF784, HEATR3, ENSG00000273674, NBEAL2, DGLUCY, DPH3, MRPL57P6, LMO2, TMEM8B, ENPP2, GLS, SNRNP35, DDB1, SLC25A5P5, EOGT,
PEX2, ANKDD1A, NFIX, MIR2116, DCUN1D2, NEXN, FLRT3, AP006287.2, C2CD5, ENSG00000235045, TMEM254, RNU6-245P, MARCKSL1, SMIM14, TP53I11, RPL36, ABCA3, DNMBP-AS1, WDR35-DT, MYBL1, ENSG00000203761, NIBAN2, E2F7, TMEM68, MUL1,
PABPC1L, GSAP, HESX1, ENSG00000217801, VLDLR-AS1, ZNF782, DHCR24, ZNF148, SACK1H, NODAL, LETM1P1, VAT1, ZNF462, RNA5SP74, DISC1, SHCBP1, AL034548.1, CASZ1, SETX, GPATCH2L, WNT10B, COL6A4P1, TSPAN9, HDHD5-AS1, TRMU,
AC018521.3, DGCR8, GPR162, SELENOK, NUDT15, AC026785.3, MPZL1, ANKRD55-AS1, SMIM7, BACC1, RP1, ENSG00000253582, TNPO1, RNY4P25, USP35, IFT74, SLC15A2, GFM1, DUBR, ENSG00000243802, KLC3, S100A7P1, ZNF252P, PCDHA12, EFHD1,
FBXO34-AS1, CNOT1, NR2F1-AS1, MRPL21, FAM193A, RPL3, CDRT8, ENSG00000258384, ALKBH8, ENSG00000257135, TADA3, KANSL1-AS1, ENC1, SDAD1P1, SPG11, AKAP3, PHF1, MIR4453HG, LINC01145, AC055736.1, SRR, MSL2, CCDC47, FAHD2A, PCGF6,
MAPK1IP1L, RPS23, RAB5B, SNHG25, TEPSIN, HIF1A, ENSG00000249069, ITGA4, ENSG00000267905, GSDMC, ZNF174, ENSG00000233937, NLRX1, MSH5, UBE2I-AS1, CC2D2A, TPRG1, DDX55, TOLLIP, GLIPR1L1, ENSG00000215447, BCAP29, CBX6, USP53, NR4A2,
GJC1, SLC2A3, ZFR, AC007834.1, GPSM3, HLA-DPA1, LOC124903398, BCCIP, WWC2, NKX3-1, TLN1, ZBTB44, MYO6, SLC35D2, BUB3, MIR137HG, GATB, ENSG00000227110, SEMA3F, AC007686.2, FBXL9P, LINC02268, NSD3, AP1M1, ITPR1,
TPCN1, EXOC8, ZNHIT6, MTMR11, CC2D1A, LINC01016, SLC30A6-DT, HSP90AA1, POLR2M, ZNF875, CRPPA, ABCA13, RNASEH2A, PPP2R5B, ADGRE5, SMARCA5, WDR54, ATP6V1E2, LINC01625, CFAP65-AS1, NUCB1-AS1, ENSG00000259562, DICER1, NRBP2, VPS37A,
ZFAND2B, PTCH1, KAT14, RPGR, DNAH6, LRRC8A, ENSG00000196826, RRP9, ENSG00000253320, NICN1, MIEN1, WDR53, MFSD8, UXS1, SYNE2, ZFPL1, EIF4ENIF1, GJB3, FGD3, ENSG00000253912, ENSG00000228323, MIR4512, NAB2, LINC02408, AC090409.1,
MACF1, CCDC122, RABGAP1L-DT, ENSG00000249774, LATS1, KRABD4, NELFA, DYNLRB2, MARVELD2, AC009163.7, UBE2Z, SMAD7, ENSG00000234336, MAGOHB, TMEM39A, PSMG2, PGF, ENSG00000230530, TTC3, LOC105370532, DENND5A, PPP2CB, ENSG00000197912, GRAMD1C, IGF2BP2-AS1,
CERS6, TNNC2, TCP11L2, BBS4, RRAGC-DT, TNFAIP1, PHAF1, MIR4665, PIGW, ZEB1-AS1, BRICD5, RPH3AL, COMMD2, ENSG00000140650, AKT1S1, ENSG00000267228, ATP2B1-AS1, VDAC2, AHCYL2, PRICKLE1, NOL10, FMR1, RNA5S6, NDUFS1, AL356859.1,
LINC02175, LINC00301, GALK2, CTDSPL2, ALDH16A1, VWA2, TCAIM, ZNF575, LAMA5-AS1, AL033528.2, CPAP, LOC124901990, KLHL8, KDM8, CDC42EP4, AC008738.1, SNRNP40, CEACAM16-AS1, ACAD10, SLC7A6OS, DEPDC1, LRPAP1, EHHADH, EAPP, SLC30A5,
PPCDC, SERPINH1, MTERF3, TREX1, DOCK6, ENSG00000233058, SPATA33, NSRP1P1, DIAPH1, VPS13B, LOC101927557, ENSG00000258658, ALPK2, ENSG00000240107, JTB, PCYOX1, CENPO, CCDC9B, WDR75, LINC02868, ZRANB2-DT, OPTN, FBRS, TERC, KCTD1,
DYRK4, NSL1, RNPC3-DT, ENSG00000267582, ZNF567, ZFHX4-AS1, SNAP29, YWHAH, FLYWCH2, CAMK1, PRMT5-DT, FOSB, CCDC15, TMIGD3, PGPEP1, CNTD1, VGLL4, ZNF283, ENSG00000279491, AL078645.1, CDH24, ORMDL1, DDX3X, ENSG00000261045, DNLZ,
VPS33A, MEX3A, CAPRIN2, NELFE, RLN1, RELN, ITPR2, CLDN6, DAP3, LINC00467, RAB11FIP1, SULT1A1, CTDNEP1, TMEM63B, ZNF250, APOLD1, EFEMP2, ZGPAT, UBE2E1, FGFR4, SNHG11, ENSG00000247699, EIF3G, CHST4, ENSG00000277465,
DDX51, RNA5SP146, FAM234A, SPX, AC087239.1, SNORD58A, UCP2, ENSG00000248278, SNHG16, LBH, NEDD4, SUCLA2, PHAX, KANSL3, ANXA11, C12orf60, BBOX1, CPE, ECRG4, PDCD11, NIP7, INTS6L, CHRD, SEC31B, FAM107B,
CENPBD1P, ENSG00000276556, AKR1A1, ENSG00000224311, STKLD1, ZSCAN31, LINC01513, PDZRN3, PTPRC-AS1, BLCAP, BLOC1S5, NCOA7, TFIP11, CCNI, PARP6, IER3, TDRD7, RBBP9, THBS3, ENSG00000279429, PSME3, ATP6V0CP3, ERCC6L2, ENSG00000197943, DERA,
AL391834.1, MIR4727, RSRP1, DOP1A, ROBO2, SPR, RAB11FIP4, CCDC71L, MYDGF, ZNF561-AS1, AP4M1, ENSG00000261595, TMED2, RSL24D1, SERTAD3, ENSG00000213148, BCOR, GRK5, SPTBN1, ENSG00000233352, LOC124904686, LOC100422548, RPL7, UGDH, GNG4,
RPL26, GOLGA3, CUTA, ASNSD1, SYNE4, FOXO3, DIMT1, NINJ2-AS1, CFAP20DC, CHADL, ENSG00000170089, CHIT1, FLVCR1, ENSG00000264057, SHMT1, PARP3, FRAT1, GCLM, VDAC3, FBN3, FAM228A, ENSG00000266933, MIR203A, CIPC, TOMM20,
AKAP9, C19orf44, AL049794.2, CIAO1, LACTB2, TMEM268, ZNF500, TMEM62, SLC66A3, ERC1, SMPD2, ENSG00000266256, PPP1R14A, PHTF2, TRIM35, SNTB1, SNCAIP-AS3, PSMD7-DT, B4GALT6, ALOX12B, SFXN4, NEK2-DT, EVA1C, HOXC4, USP8,
STAM, CPQ, RGS16, SGO2, ACACB, SELENOI, KLC4, ENSG00000272692, LINC01485, TMEM45A, DYNC2I2, M6PR, HMGN3-AS1, MDN1, KLHL27, HOXA10-HOXA9, MIR4470, ADAM9, ENSG00000236643, MIR616, EXOSC8, UBE2M, ENSG00000239828, IBA57, OGFR-AS1,
GDPD1, RNU11, DCAF17, MPZ, TSNAX-DISC1, NOX1, CDK1, ZNF552, EDC3, CYP3A43, ENSG00000233243, VPS54, ENSG00000279608, IL6R, MIEF2, ENSG00000236021, LRRIQ1, ENSG00000235042, ATP7B, VMA12, PFDN6, ZYG11B, MIR6892, LINC02908, PLOD3,
ENSG00000115239, LOC105372480, AC016831.1, ENSG00000279601, FBXO39, PTAR1, AC026770.1, RANBP9, PHACTR1, PPP1R13L, RPLP2, ENSG00000257718, RNU6-92P, OSGIN2, RAVER2, ZNF721, ADD1, CKS2, UTP20, VMA22, ENSG00000257489, MTX1, CAPRIN1, DDX49, ENSG00000283142,
TRPC3, PRR5L, PRH1, CFLAR-AS1, RBM39, C19orf48P, SNX31, LINC01116, ENSG00000272273, GSE1, SLC22A23, TNFRSF10A, ADGRF3, AL357833.1, TENM2, ENSG00000271714, AL592494.2, COMMD5, PPP4R3B-DT, PIGO-AS1, THOC3, ENSG00000232879, DAGLB, AL450992.1, ICA1L,
MIR638, C19orf25, MAPK9-DT, RTEL1-TNFRSF6B, AFMID, CACNG4, TRIM3, RNF212B, NCOA3, MTG2, FASTKD1, JMJD7, Z97192.1, ENSG00000253549, TEX38, ENSG00000229947, PRKRA, DMRT2, SLC2A4RG, NGLY1, SLC31A2, MIR4425, VPS53, PCBP3, HGH1,
SNORD15A, ENSG00000196605, TMEM167B-DT, AL663074.1, MSLN, CAP1P2, PACRG, EIF2B3, CFAP69, ZNF571, DOK7, NFAT5, PPP2R2A, TNS1, MED26, ENSG00000232380, ENSG00000279771, AL392172.1, ENSG00000260233, STRN4, ARNT2, CCDC91, MT-RNR2, CYP2J2, GDI2,
CHD9, CAMSAP2, CTSA, CXADR, TMTC2, AC127522.1, HMGXB4, AC011726.2, IGSF8, MYH9-DT, AFDN, RPA2, STUM, VBP1, ZNF696, SDCCAG8, SOX2-OT, NET1, INAFM1, SLC39A10, ARPC5, ENSG00000279986, TM2D1, AC110792.3, SYCE3,
CAPN10, PLS1, EHMT1, PHKB, FANCB, ITPRIP, QPRT, ACTG1P25, ARHGEF16, VAMP4, SCARNA17, HROB, RAB18, ENSG00000283663, SLC23A2, CYP2R1, KLC1, PIN4, DENND1A, DHX35, SNORD54, ARL3, TGFBI, PRKAR1A, ENSG00000259251,
MRRF, ERGIC2, PWP1, GOLGA2, FBXL2, RNASE4, SEPSECS, ACSF3, LRRC27, SLC39A6, L1CAM, ENSG00000215154, KLF7, DNAL1, CDK9, ENSG00000235924, MRPS30, KCNK16, KCMF1, ENSG00000266969, ENSG00000242186, AC079598.1, CCDC68, DOLK, UBQLN4,
TMA16, ENSG00000272282, ENSG00000250634, LOC124900229, CCNK, FAM120AOS, AKTIP, AL138995.1, RNF103, PSMB7, SELENOM, ENSG00000271483, GATD1-DT, ZNF823, MIR4434, MIR6508, ENSG00000224157, ARID2, MARVELD3, SLC27A5, TSLIG3C, GTF2F1, KDM4D, SPAG16, S100A16,
ERBB2, ENSG00000268784, CUL3, ADGRG1, NUPR1, ELAVL1, ENSG00000247324, FANK1-AS1, ENSG00000229948, C6orf132, ENSG00000267322, ZNF488, CCNO, MGP, AK2, AP001011.1, AC025857.2, DPF1, RINT1, RPL36AL, PSMG1, PDE1C, SDR16C5, ENSG00000223538, PROX1-AS1,
PRKAB2, IRF9, ELL3, LEMD3, GSN, ZNF518A, ENSG00000270954, DTYMK, CD2AP, KDM3A, EIF2B2, ENSG00000258503, TMEM128, ZNF319, CKAP5, ECE1, DRC9, ZKSCAN2, PIK3C2A, POLQ, KPNA7, SIX5, LINC01322, SLC52A2, SPECC1P2,
ALDH4A1, SHANK2, PPM1K-DT, LGMN, FIRRM, ENSG00000213303, LINC00869, NCOA4, BATF3, CLTC, CNPY2, IFITM3, ENSG00000225850, MLLT3, QARS1, RACK1, ENSG00000259393, RUVBL1-AS1, DZIP1L, YIF1A, TOP3B, N4BP2L1, ZNF548, APAF1, PRELID1,
ENSG00000277427, ARMH4, ENSG00000255443, AC010198.1, MAGOH-DT, MINDY3, RND1, AC079305.1, LOC105377134, NEURL3, LINC02985, ENSG00000260729, ZNF771, AC103724.3, ENSG00000253794, ENSG00000259357, LIPC-AS1, VPS26A, ACSL3, LGR6, CCNYL7, NOC3L, ENSG00000186493, EXOC1, ELOA,
ATP6V0E1P1, HSD52, CTDP1, MON1A, CHRNB4, OTULIN, RBM10, AL365356.3, RUSC2, TTC12-DT, PLAUR, ARGLU1, EEF1A2, HLA-V, GTF3C2, RABGGTB, CSNK1D, ENSG00000267278, SLC45A4, GGA2, PMS1, ENSG00000227962, ENSG00000279322, ENSG00000230710, SF3B6,
MYL12A, LINC02235, IL4I1, COPS5, ENSG00000230243, QSOX1, ENSG00000254275, ENSG00000261439, ZKSCAN1, ATF3, RWDD2A, DRG2, ANKRD1, AL137246.2, AL135818.2, ARL14, ANKAR, UBXN1, CDC42BPB, DEXI, SLC2A13, MBLAC2, ATP2B1, CERT1, DLGAP4-AS1,
EDRF1, TTC23L, KDM5C, SPC24, ENSG00000249071, YRDC, DAZAP2, AC117383.1, ENSG00000280138, CNOT11, TMX4, ENSG00000167774, ARPIN-AP3S2, RGMA, BMS1, ZNF324B, HIF1AN, DDX59, AHNAK, HTR1F, ARMCX5, IMPDH2, IGHMBP2, ATP6AP1, PREPL,
CCDC14, CORO7, ENSG00000259763, RPL21P126, AP003064.2, ENSG00000273541, MRPL43, ENSG00000279040, SLC16A5, TIMM21, BAZ1A, RAI1, RN7SKP114, NFATC4, CISD1, SCLT1, BOD1L1, ODF2, AC009120.5, SIX4, ENSG00000188365, ITPK1, AP003680.1, RUSF1, PHLDA1-AS1,
P3H1, TSNAX, TRPC4, PITPNB, IQGAP3, EEF1E1, VEGFA, ENSG00000271631, ASB1, BTC, ENSG00000269014, CHROMR, LSM10, ENSG00000262481, AL365356.4, PLXNB2, CCNE2, LMNA, MAML2, TMEM154, PTDSS2, SALL4, RNU6-20P, MIR4258, FSIP1,
ENSG00000245768, AKAP8, TTC21A, SYK, SGSM3, FOXC2, TBL1X, MICOS10-DT, DDHD1, ZNF74, SCAND1, EXTL3, MAEL, MATN3, MT-ND5, DRAM2, RAP1GAP, PIGL, SLC38A7, ENSG00000266708, LOC101929536, RIPOR1, OR13J1, PPP1R18, H2AC12,
BBX, ATOX1, AC115618.2, RMND1, VTRNA1-2, ICE2, SPG21, DDIT4, FNIP2, ENSG00000282996, RN7SL344P, AZIN2, PELP1, GRB2, FAT4, ENSG00000254554, SNTB2, CRTC1, SECISBP2L, EOLA2-DT, UXT, URB1, ABI2, TAF5, LOXL1,
ENSG00000251537, ENSG00000283580, RPL17-C18orf32, SYCP2L, FAM81B, MARK4, FAM53B, AC068724.1, RFTN1, MRPS27, ATP5F1A, ENSG00000216523, AC144450.1, SNPH, ENSG00000257956, TRERF1, ENSG00000280426, SLC67A2, ENSG00000270706, RPS27AP12, ANKMY1, ASB13, DNAJC17, LINC01728, MEIS2,
TUBB, SPATA24, FTSJ1, TIMM9, IQUB, SRRD, ENSG00000259171, XPR1, ZFP37, EXTL2, SAMTOR, HSPA14, UVSSA, LINC02357, MIS18BP1, LOC124903956, ENSG00000253784, ENSG00000215296, PARAIL, ZBTB4, TULP3, RAB7A, SMARCC2, IL17RA, CHGB,
AL139424.1, ENSG00000231715, ALG1, ZCCHC14, ALDH3B1, RNU6-307P, PRMT9, FYTTD1, WASHC3, GTF3C1, DENND6A, ENDOV, TAF5L, RN7SL738P, AL357033.3, PROZ, ENSG00000233797, CHN1, MTF1, IGLV1-51, TATDN3, MTMR12, GSTP1, ENSG00000231409, IRF1,
OGFRL1, RFKP3, ENSG00000237876, FAM151B, ADAMTSL5, RN7SL123P, OAF, PSMA6, TMEM160, ADGRF5, ENSG00000250860, PNPT1, MICALL1, MTPAP, SARS2, TEN1, CCDC107, SREK1IP1, ENSG00000226445, FLT3, WDR81, STRIP2, NR6A1, RPUSD4, ENSG00000230731,
SRSF7, FYCO1, LCP2, DDC-AS1, ENSG00000279901, TMUB2, TMEM14B-DT, ENSG00000266824, EFTUD2, CTU2, RHOU, LINC03013, POLH, CREG1, KCTD3, NNMT, KLHL24, RBSN, VPS29, MST1L, COQ7, PRMT2IP, ATP13A1, LRRC61, TMPOP2,
WHAMM, UNC119, LCE1E, ZNF383, MAP7D1, UPF2, REEP5, TOP2B, TXN2, HSPE1, SLCO2A1, IBA57-DT, UBE2W, ANKRD20A11P, RNU6-386P, NTF4, RNU6-1134P, RDX, RIC8A, CDH3, IFT70A, MUC12, LOC101927608, AC103925.1, AF131216.4,
RNU6-642P, LOC100419806, SELENOF, KRT8, CCDC198, CD68, FUZ, ENSG00000232212, CDHR2, ZNF566, FNDC3A, ZNF584, CAPZA1, PRR15, ENO1-AS1, PRMT6, AARSD1, ZNF526, RARG, POPDC1-AS1, PCGF2, TGM1, HYAL2, SEMA4B, MC1R,
TNFAIP8, LOC124904542, STAT1, AC087257.1, SPRYD4, FAM120A, COPB2-DT, STAU2, COG2, TMEM105, ENSG00000272524, NUDT9, AGTR1, SCAF8, SDHA, STX4, PPP2R2B, NUP214, ENSG00000166104, CLDN1, DPY19L2, LOC729732, RGL2, ETNK2, C5orf15,
PTX3, RPL38, CHD8, ATG101, CDC42BPA, RNF40, MFF-DT, SBDS, PSMG4, DCAF16, AC010776.3, LINC00921, NECTIN3, PPP2R5C, AC121764.1, NDEL1, SLC39A1, SHPRH, AC004817.3, CMTM6, CSGALNACT2-DT, TMTC1, ABHD17C, EIF3M, PRPF38B,
NR1D2, CABP1-DT, RNU6-897P, ARHGEF1, PBX1, LSM5, ZNF596, ENSG00000272772, BTG3, KDM2A, CEP250, FAM222A-AS1, ZNF146, ADSL, ENSG00000196741, AGTPBP1, AC005480.1, ENSG00000245910, RNF103-CHMP3, SEMA4C, AL121987.1, TIGD5, CDC25C, BFSP2-AS1, LINC02980
